Organism: Homo sapiens
Source: Harmonizome dataset NURSA Protein-Protein Interactions
Set type: interacting protein
Association: protein-protein associations by co-occurrence of proteins in complexes recovered using IP-MS
Measurement: protein complex by immuno-precipitation followed by mass spectrometry

Genes (1):
SHCBP1

Gene list: KIF23
kinesin family member 23. The protein encoded by this gene is a member of kinesin-like protein family. This family includes microtubule-dependent molecular motors that transport organelles within cells and move chromosomes during cell division. This protein has been shown to cross-bridge antiparallel microtubules and drive microtubule movement in vitro. Alternate splicing of this gene results in multiple transcript variants. [provided by RefSeq, Jul 2013] (NCBI Entrez Gene Database, 9493)
Link: http://www.ncbi.nlm.nih.gov/gene/9493
